hsa-miR-4694-5p
Homo sapiens, Harmonizome dataset TargetScan Predicted Conserved microRNA Targets

Link: http://www.targetscan.org/cgi-bin/targetscan/vert_70/targetscan.cgi?mirg=hsa-miR-4694-5p
Set type: microRNA
Association: target gene-microRNA associations predicted using conserved miRNA seed sequences
Measurement: association by computational motif search

Genes (135):
CD96 PRP4K CSRNP2 SMIM21 DMD DNTTIP2 PIGP NOX1 NME7 PLOD2 ARSA NDUFS1 MMGT1 FEM1C ECPAS VAX1 TMTC2 S1PR1 IKZF4 ZNF704 STRA6 ATP8A1 MRPS6 FAM177A1 CASKIN2
EIF4H MAP4 CD80 AZIN1 MARCHF6 JAKMIP2 UQCC1 KIAA0232 DNAJB6 TSPAN3 SEMA6D CSNK1E SIPA1L2 SESTD1 PLPPR5 CSDE1 GGCX SLC41A1 YY1 TAF1 HSBP1 SPOCK2 SLC30A6 PCDH19 PPP2CA
NFKB2 PIP4K2A FOXO3 LRP2BP SMIM17 SMOC1 FAM53B RBMS2 CLEC2D ZNF362 SLC6A1 MRPS25 UCK2 RBFOX2 CD160 LSMEM1 BTBD9 GOLM1 YBX3 TRAF3 CLYBL CSNK1D PRRT2 STARD13 RELA
YWHAZ AMBRA1 MTF2 AGFG1 TANC2 AHCYL2 RALGPS2 ZNF793 FOXP2 RC3H1 HLF NEBL YWHAG NR4A2 CREB3L2 NBEA FAM222B ENPEP SLC10A7 UNC5B KDM5A KSR1 JMJD1C GABBR2 ZBTB46
GPRC5B SMG1 DBNDD1 FXR2 RAB5B WAPL SIK1 CAMKK2 PPP1R9A MTUS2 COG5 KIAA0930 IKZF1 SCNM1 TNFAIP8L2-SCNM1 CADM4 SRSF1 PHC1 LPGAT1 USP46 PPP1CB AGPS CNOT6L RRP15 CAMTA1
RLIM REPS2 FMNL3 ELAVL2 ATP1B4 ISLR2 KSR2 ADCYAP1R1 THRB IGF2BP1
